Organism: Homo sapiens
Source: Enrichr library Tabula Sapiens
Set type: marker genes of a cell type
Resource: https://tabula-sapiens-portal.ds.czbiohub.org/

Genes (100):
- ADIRF (adipogenesis regulatory factor)
- AKAP12 (A-kinase anchoring protein 12)
- ANXA2 (annexin A2)
- B2M (beta-2-microglobulin)
- CCL21 (C-C motif chemokine ligand 21)
- CD9 (CD9 molecule)
- CEBPD (CCAAT enhancer binding protein delta)
- CLU (clusterin)
- CXCL2 (C-X-C motif chemokine ligand 2)
- EEF1A1 (eukaryotic translation elongation factor 1 alpha 1)
- EFEMP1 (EGF-like fibulin extracellular matrix protein 1)
- EIF1 (eukaryotic translation initiation factor 1)
- FAU (FAU ubiquitin like and ribosomal protein S30 fusion)
- FOS (Fos proto-oncogene, AP-1 transcription factor subunit)
- FTH1 (ferritin heavy chain 1)
- FTL (ferritin light chain)
- GAPDH (glyceraldehyde-3-phosphate dehydrogenase)
- HLA-E (major histocompatibility complex, class I, E)
- ID1 (inhibitor of DNA binding 1)
- IFITM3 (interferon induced transmembrane protein 3)
- IGFBP7 (insulin like growth factor binding protein 7)
- ITM2B (integral membrane protein 2B)
- MGP (matrix Gla protein)
- MMRN1 (multimerin 1)
- MT-ATP6 (mitochondrially encoded ATP synthase 6)
- MT-CO1 (mitochondrially encoded cytochrome c oxidase I)
- MT-CO2 (mitochondrially encoded cytochrome c oxidase II)
- MT-CO3 (mitochondrially encoded cytochrome c oxidase III)
- MT-CYB (mitochondrially encoded cytochrome b)
- MT-ND1 (mitochondrially encoded NADH dehydrogenase 1)
- MT-ND3 (mitochondrially encoded NADH dehydrogenase 3)
- MT-ND4 (mitochondrially encoded NADH dehydrogenase 4)
- MT2A (metallothionein 2A)
- MYL6 (myosin light chain 6)
- NTS (neurotensin)
- PTMA (prothymosin alpha)
- RPL11 (ribosomal protein L11)
- RPL12 (ribosomal protein L12)
- RPL13A (ribosomal protein L13a)
- RPL14 (ribosomal protein L14)
- RPL15 (ribosomal protein L15)
- RPL18 (ribosomal protein L18)
- RPL18A (ribosomal protein L18a)
- RPL19 (ribosomal protein L19)
- RPL21 (ribosomal protein L21)
- RPL28 (ribosomal protein L28)
- RPL29 (ribosomal protein L29)
- RPL3 (ribosomal protein L3)
- RPL30 (ribosomal protein L30)
- RPL32 (ribosomal protein L32)
- RPL34 (ribosomal protein L34)
- RPL35 (ribosomal protein L35)
- RPL35A (ribosomal protein L35a)
- RPL36 (ribosomal protein L36)
- RPL37 (ribosomal protein L37)
- RPL37A (ribosomal protein L37a)
- RPL39 (ribosomal protein L39)
- RPL41 (ribosomal protein L41)
- RPL5 (ribosomal protein L5)
- RPL6 (ribosomal protein L6)
- RPL7A (ribosomal protein L7a)
- RPL8 (ribosomal protein L8)
- RPL9 (ribosomal protein L9)
- RPLP0 (ribosomal protein lateral stalk subunit P0)
- RPLP1 (ribosomal protein lateral stalk subunit P1)
- RPLP2 (ribosomal protein lateral stalk subunit P2)
- RPS13 (ribosomal protein S13)
- RPS14 (ribosomal protein S14)
- RPS15 (ribosomal protein S15)
- RPS15A (ribosomal protein S15a)
- RPS16 (ribosomal protein S16)
- RPS18 (ribosomal protein S18)
- RPS19 (ribosomal protein S19)
- RPS2 (ribosomal protein S2)
- RPS21 (ribosomal protein S21)
- RPS23 (ribosomal protein S23)
- RPS24 (ribosomal protein S24)
- RPS25 (ribosomal protein S25)
- RPS27 (ribosomal protein S27)
- RPS27A (ribosomal protein S27a)
- RPS28 (ribosomal protein S28)
- RPS29 (ribosomal protein S29)
- RPS3 (ribosomal protein S3)
- RPS3A (ribosomal protein S3A)
- RPS4X (ribosomal protein S4 X-linked)
- RPS5 (ribosomal protein S5)
- RPS6 (ribosomal protein S6)
- RPS7 (ribosomal protein S7)
- RPS8 (ribosomal protein S8)
- RPS9 (ribosomal protein S9)
- S100A10 (S100 calcium binding protein A10)
- S100A6 (S100 calcium binding protein A6)
- TFPI (tissue factor pathway inhibitor)
- TIMP1 (TIMP metallopeptidase inhibitor 1)
- TM4SF1 (transmembrane 4 L six family member 1)
- TMSB10 (thymosin beta 10)
- TMSB4X (thymosin beta 4 X-linked)
- TPT1 (tumor protein, translationally-controlled 1)
- VIM (vimentin)
- ZFP36 (ZFP36 zinc finger CCCH-type)

Set: Thymus-endothelial Cell Of Lymphatic Vessel
